3-methylbutanoyl-CoA dehydrogenase activity
Dictyostelium discoideum, Gene Ontology annotations

Catalysis of the reaction: 3-methylbutanoyl-CoA + H+ + oxidized [electron-transfer flavoprotein] = 3-methyl-(2E)-butenoyl-CoA + reduced [electron-transfer flavoprotein].

Identifier: GO:0008470
Synonyms: isovaleryl-CoA dehydrogenase activity
Parent terms: is a short-chain fatty acyl-CoA dehydrogenase activity
Aspect: molecular function
Evidence codes: IBA biological aspect of ancestor; IEA electronic annotation; ISS sequence or structural similarity

Genes annotated directly (1):
- ivdA (isovaleryl-CoA dehydrogenase, mitochondrial): enables, IEA; ISS; IBA
